Organism: Macaca mulatta
Source: Gene Ontology annotations
Aspect: biological process
Evidence codes: IEA electronic annotation; ISS sequence or structural similarity

Genes annotated directly (3):
- GOLPH3 (golgi phosphoprotein 3): involved in, IEA
- PPIA (peptidylprolyl isomerase A): involved in, IEA; ISS
- GCNT1 (glucosaminyl (N-acetyl) transferase 1): involved in, IEA

GO term: cell adhesion molecule production
The appearance of a cell adhesion molecule due to biosynthesis or secretion.
Identifier: GO:0060352
Parent terms: is a cellular process
